Organism: Homo sapiens
Source: Enrichr library Jensen TISSUES
Set type: genes or proteins expressed in a tissue or cell type
Resource: http://tissues.jensenlab.org/

Genes (10):
- TIMM17A (translocase of inner mitochondrial membrane 17A)
- WFDC5 (WAP four-disulfide core domain 5)
- MGARP (mitochondria localized glutamic acid rich protein)
- SNRPB (small nuclear ribonucleoprotein polypeptides B and B1)
- ATE1 (arginyltransferase 1)
- RNASE13 (ribonuclease A family member 13 (inactive))
- WFDC12 (WAP four-disulfide core domain 12)
- FBXO11 (F-box protein 11)
- FASTKD4 (FASTK mitochondrial RNA regulator 4)
- NUAK2 (NUAK family kinase 2)

Gene set: Radicle
